Set: gene oe connections with AMN082 GRM7 agonist
Species: Homo sapiens
Database: Enrichr library Enrichr Users Contributed Lists 2020
Set type: gene lists contributed by users
Resource: https://maayanlab.cloud/Enrichr

Genes (108):
CDCA8, HTATSF1, ATG5, HOOK2, SLC25A13, PFAS, EPS8, CUL2, IGHMBP2, HDAC8, ABCF2, SHC4, COMMD3-BMI1, MAGEA9, HMGB2, ZBTB25, MTFR1, TAF15, SMU1, MLH1, RAB23, CLIC4, PSMD3, EIF3G, MAGEA10,
DCXR, PSMD9, SLC22A23, VN1R4, EGFR, RND3, CRABP1, LARS2, PBK, BIK, PPP1CC, MAGEA8, TP53RK, DECR1, PLOD3, MAGEA6, GRN, NUP62, MAGEA3, RALA, COXFA4, PRKCQ, PCNA, GTPBP8, GCA,
BMI1, ATG4A, ZNF174, INS, NF2, WT1, ZNF217, RNF166, TBK1, PML, RBBP7, SAT1, CAV1, LPAR6, TOX2, DDX49, EPHX2, NRBF2, DNM1L, TSPAN6, PAH, SUV39H2, MAGEA11, EGLN3, UBAP1,
HAX1, PIGK, ARPC4, MAGEA9B, PTHLH, LIPA, TFAP2A, PCGF3, TDRD3, ARPC3, CDIPT, GGPS1, IL7R, OTX1, NAT10, PPP3CC, BRCA1, OXCT1, PAX8, PRKCB, BTG3, JMJD6, POFUT1, GPR152, CLK3,
ZNF670, HIF1AN, PIAS1, MAGEA4, C1S, XPR1, PSMB10, ABCF2-H2BK1
